Organism: Homo sapiens
Source: DisGeNET, all sources
Class: Disease or Syndrome

Score below 0.1, mostly text-mined (16):
UOX ATN1 FGF2 CXCL1 IL1B IL6 CXCL8 CXCR2 IL18 PTGS2 SLC22A2 TNF BRCC3 NLRP3 NRK MIR122

Disease: Urate nephropathy
UMLS: C2955673
